Set: ancylostomiasis
Species: Homo sapiens
Database: Harmonizome dataset DISEASES Text-mining Gene-Disease Association Evidence Scores
Description: A parasitic helminthiasis infectious disease that involves infection of skin, eyes, and viscera in humans by the parasitic nematodes Ancylostoma braziliense, Ancylostoma ceylanicum, Ancylostoma duodenale or Ancylostoma caninum. The larvae cause lesions on the skin at the site of penetration. The infection has_symptom intestinal bleeding, has_symptom abdominal pain, has_symptom anemia, has_symptom severe diarrhea and has_symptom malnutrition. (Human Disease Ontology, DOID_12841)
Set type: disease
Association: gene-disease associations from automated text-mining of biomedical literature
Measurement: association by text-mining

Genes (13):
EGR3, GCLM, EPGN, HHAT, ASPA, GCLC, ACP3, CYGB, ALPG, ALPP, ALPL, CP, ACE
